Organism: Homo sapiens
Source: ChEA3 tissue library, urinary
Content: genes co-expressed with the factor in samples of this tissue

Co-expressed genes (300):
PRDM16, ACACB, SLC6A16, SLC16A11, PNPLA7, RNF130, WNK4, SVOPL, TBC1D24, MAP3K15, PDE1B, PTGR2, DNASE1, RNF212, U2AF1L4, CYFIP2, LCN12, RIPOR3, PPP1R1A, RAP1GAP, HSPA2, GNG7, STARD8, THRA, PDE4A,
ESRRB, ACSS1, TNS2, CLCNKA, SCIN, FBXO44, CCDC159, PDE8B, GRM1, GCGR, TBC1D17, SRL, PDE1A, PLA2G6, EZH1, CASR, ADCY5, FAXDC2, INPP5J, STX1B, AK7, GGT5, KLC4, TFAP2B, ZC2HC1C,
ATP2B3, MTFR1L, HDAC5, RP11-299H22.3, RHBG, BTNL9, SOX6, C3orf18, C2CD2L, KSR1, GALNT18, HSPB7, CRY2, AP2A2, NUPR1, PPM1K, LMO2, BICDL1, LTBP3, TMEM116, SSX3, FGF9, IFT172, NYAP1, PHACTR1,
HAP1, SLC25A4, ATP2B2, ZDHHC1, TMEM213, CLCNKB, ADAMTSL2, IFFO1, CSAD, RARRES2, LRRN2, PHF1, SEC14L3, TMEM38A, TRPM6, EPOR, PLIN5, PLEKHB1, RGL3, ODAD3, ZFP2, SIRT3, RP5-1187M17.10, LPL, PCDH11Y,
SLC12A1, PER1, TMEM8B, RP11-707M1.9, GOLGA8J, CFAP46, FBXO40, NFIC, MAP1LC3A, RP11-222O23.1, UBE2QL1, ZNF157, MAST3, IFT122, KCNJ5, TRAV1-2, KIF12, LRRC2, KLF9, SHANK3, SLC16A2, RGS11, BEST1, PFKM, UQCRFS1P2,
SGK2, RP11-382D8.5, ATP1B2, DENND6B, SPAG7, ARHGAP44, TRMT9B, GABRA2, TMEM72, AC073065.3, SMIM5, INSYN1, ELMO1, AFMID, DRC4, NOS1, OR8V1P, BSND, SCTR, KIFC3, CACNG8, OTUD7A, OR4C7P, DPH1, USHBP1,
TAPT1, TSPY20P, SLC49A3, HLF, CARMIL3, RP13-34L8.7, PHYHD1, LYRM9, VEGFB, SLC26A11, EFHD1, DDX25, RASD1, ZNF540, DLG2, ZNF775, CDH16, NFYC, HYKK, ETFDH, SLC4A8, MAP3K3, VAMP2, KANK3, LRRC28,
SLC2A11, SIDT2, PNLIPRP1, RCAN2, RAB17, FHIP1B, SIK3, SEC31B, LDB3, ZFHX2, RP11-404K5.2, DRC3, RDH8, DMTN, NKX6-1, LAMB4, CHRNB1, WDR97, ZIK1P1, GU182351.11, CAMTA2, TRIM3, RPH3A, CAMK1, RASGRP4,
TFEB, NOTCH4, PITPNM2, ANKRD29, APBB3, CPXM2, RP11-793H13.10, ARSG, FOXI1, SIAH3, RP11-5P18.10, PARP6, RP11-492D6.3, SLC27A1, TSPAN8, LPO, SLC25A30, TMEM171, AC106901.1, MGRN1, GLOD5, CABP1, CPEB3, ELFN1, FNDC9,
PYGM, ITGA10, NICN1, CD300LG, TMEM143, FFAR1, C9orf153, GHR, SSX6P, ELL2P4, CCDC24, PRPF40B, ADHFE1, FAM131C, GMPR, IDH2, CHGB, BAIAP2L2, SHCBP1L, ZDHHC14, EGF, NT5M, SEPTIN4, WNT9B, NEXMIF,
UMOD, GS1-466O4.5, RP11-358N4.5, CYSTM1, SPMIP6, AC019109.1, TNFSF12, ETFB, CCDC157, KLHL10, HSD11B2, SYNPO2L, RP11-62H7.2, CACNA1B, GAPDHP17, AIF1L, TAF1L, FBXO2, INSRR, MAPT, KCNH5, MPPE1, RP11-552E4.3, TRAPPC2P7, HCG19P,
CTSF, ATP1A1, SLC25A33, CIAO3, PPIL2, PRKD1, EXD3, DMRT2, UNGP1, MTND5P17, PHYHIPL, GLUD1P9, TIMP3, EMX1, CYP7A1, FBXO36, WDR13, CBX7, OR5D2P, PHF12, KLHDC1, CFAP97D1, STAC2, ATP6V0A4, KIT

Transcription factor: POU6F1 (POU class 6 homeobox 1)
